# BELVARAFENIB

Organism: Homo sapiens
Source: DGIdb

Targets (4):
- RAF1 (Raf-1 proto-oncogene, serine/threonine kinase): inhibitor; ChEMBL, GuideToPharmacology, TTD
- ARAF (A-Raf proto-oncogene, serine/threonine kinase): inhibitor; ChEMBL
- NRAS (NRAS proto-oncogene, GTPase): CIViC, JAX-CKB
- BRAF (B-Raf proto-oncogene, serine/threonine kinase): inhibitor; ChEMBL, GuideToPharmacology, JAX-CKB
